# RNA polymerase II promoter clearance

Organism: Danio rerio
Source: Gene Ontology annotations
Aspect: biological process
Evidence codes: IEA electronic annotation; ISS sequence or structural similarity

A process that mediates the transition from the initiation to the elongation phases of transcription by RNA polymerase II, generally including a conformational change from the initiation conformation to the elongation conformation. Promoter clearance often involves breaking contact with transcription factors involved only in the initiation phase and making contacts with elongation specific factors.

Genes annotated directly (3):
- rprd1b (regulation of nuclear pre-mRNA domain containing 1B): involved in, IEA
- slc30a8 (solute carrier family 30 member 8): involved in, IEA
- wdr82 (WD repeat domain 82): involved in, ISS

Identifier: GO:0001111
Synonyms: promoter clearance from RNA polymerase II promoter; promoter escape from RNA polymerase II promoter; promoter-paused RNA polymerase II release
Parent terms: is a promoter clearance during DNA-templated transcription; part of transcription by RNA polymerase II
